Organism: Rattus norvegicus
Source: Rat Genome Database disease ontology annotations
Evidence codes: ISO sequence orthology

Genes annotated directly (1):
- Caprin1 (cell cycle associated protein 1): ISO from OMIM; ISO from ClinVar PMID:25741868

Disease: NEURODEVELOPMENTAL DISORDER WITH LANGUAGE IMPAIRMENT, AUTISM, AND ATTENTION DEFICIT-HYPERACTIVITY DISORDER
This disease is characterized by speech delay and language difficulties, behavioral abnormalities, and variably impaired intellectual development (in most patients).
Identifier: DOID:9007586
Synonyms: NEDLAAD
Parent terms: is a attention deficit hyperactivity disorder; is a autistic disorder; is a Neurodevelopmental Disorders; is a language disorder
